Organism: Homo sapiens
Source: Harmonizome dataset Pathway Commons Protein-Protein Interactions
Set type: interacting protein
Association: protein-protein associations from low-throughput or high-throughput protein-protein interaction data
Measurement: association by data aggregation

Genes (590):
ANXA2, DCD, DNAJC13, RPS6, LDHA, SKP2, RPL7, IARS1, GEMIN4, ATP6V1B2, MLEC, TMED10, STRAP, PSMB4, RIGI, PRKCD, RPL27A, KRT10, UBQLN2, CAD, RPS20, VCP, PPP1CA, FLII, LGALS3BP,
RPS6KA4, VSNL1, KRT77, GEMIN5, EIF3D, AHNAK, CAPRIN1, PPP5C, SMC4, RUVBL2, RPL30, FNTA, SRP9, MVP, SF3B2, YBX1, PRKCSH, MYH9, PLEC, RPL31, ACTN1, COPZ1, CAMK2G, IFRD1, GNB4,
LARP4B, SET, COPB2, IQGAP1, RAC1, SKIL, CDC23, ANAPC4, PIGK, DDX5, BSG, ANXA9, ACTR3, PSMC5, IPO5, COPB1, FLNC, NUMA1, EEF1G, EEF1D, SIK2, SF3A1, MSN, ACTN4, TNIK,
ANXA4, HNRNPR, GTF2I, RPL18, GAPDH, SVIL, HSP90B1, PRDX1, KRT9, KRT18, COL17A1, PRKAA1, MARK4, RPLP0, ANXA1, IGF2BP1, EFTUD2, TYMP, RPL37A, RPS4X, RPL13A, CALR, STK4, MX1, NAP1L1,
GDI2, NONO, PRKACA, FBXO22, PGK1, ECPAS, MAP3K11, PRKDC, RPL13, IPO7, CKS1B, USP7, POLR1C, EIF3G, GANAB, PSMA7, PCNA, DNM1L, KPNB1, LAMB2, SPRR2B, CAVIN1, AP2M1, CCNO, TNK2,
RPS28, KRT80, RPL5, SYNCRIP, RPS13, MYL6B, ILF2, HNRNPU, ULK3, SQSTM1, PLAA, PSMC6, HNRNPD, HNRNPM, CPS1, LDHB, EIF3L, CCT4, AURKA, RPS3A, ABCD3, CDK3, TBKBP1, MAP1B, PIM1,
CCNB1, CLTC, RPL35A, PABPC1, SPRR2E, XPO1, HSPH1, CASP6, GPRC5A, MYH14, ATP6V1C1, PPIA, CDC25C, ATP2A2, GPA33, PSMC1, KARS1, RPL14, GAK, YWHAQ, KRT1, PALM2AKAP2, VIM, LARP1, SPTBN1,
DYNC1H1, ARL2, SEC31A, PSMA2, CDKN1C, PUF60, PHB1, HSPA8, FOLR1, TFRC, KIF5B, C11ORF48, TPM3, STX3, ANXA8L1, RCC2, RAN, TLN1, NAT10, TMED2, NCAPG, TUBA1B, TNPO1, STK3, PDLIM7,
PRKAG2, CCT3, SRP14, ALB, TCP1, AAR2, APEX1, TPR, DARS1, DYNLL1, DNM2, EIF4G1, CYFIP1, GNB1, FLG2, AIMP2, MAD1L1, RPS21, SSBP1, SNRNP40, EPPK1, HNRNPF, ARHGDIB, RPL17, ANAPC7,
EXOSC10, TRIM29, XPOT, PDIA4, TUBB, RPS15A, CAT, MAPK14, PSMD4, HSPA1B, GOLGB1, SPTAN1, TMED9, RPS6KA3, KRT78, RPL23A, YWHAZ, DDOST, SNRPD2, CDK1, STK10, PDPK1, DSC1, SEPTIN7, TKFC,
DSP, TANK, CDK17, ACTG1, TFG, AP3D1, PSMD12, EZR, COPA, RAB7A, TJP1, XRCC6, ATP5F1B, RPL12, DYNC1LI1, DDX20, RPL27, KTN1, AXIN1, ATP6V1E1, RAB5C, GRWD1, JUP, QARS, SERBP1,
HNRNPC, PHGDH, TRIM28, SF3B4, RPS9, MRE11, MSH6, COPE, RPL11, EIF3C, KRT6A, IDE, RACK1, AAK1, SURF4, RPS24, KHDRBS1, ARF1, KRT5, GNB2, SPTBN2, SF3B3, RPL24, ALDH3A2, HNRNPA3,
PPP2R1A, HSD17B4, SF3B1, NSUN2, LGALS4, ACACA, NUCLEOLIN, HNRNPA1L2, RPL3, RPN2, IKBKE, MARK2, RPS26, SRP68, RPS3, AIMP1, CHMP2A, TUBA1C, RPSA, PSMC2, CCNB2, EIF4A1, EIF3I, PSMA6, UBA52,
S100A9, PRKAB2, RPS12, GYS1, PPP1R12A, CAPZA2, FUS, SNX1, CSK, CDC27, CKAP4, HNRNPA2B1, HRNR, STAU1, RPS27, MYL6, EIF3H, SEPTIN9, CHLSN, RPS7, DLAT, FLNA, PPHLN1, EIF3E, RPS8,
GSK3A, GSK3B, ANXA8, RANGAP1, PKMYT1, HDAC6, NQO2, EEF2, LASP1, CSNK2A1, CD46, DYNC1I2, ESPL1, RAC2, RPS5, EPRS1, RPS2, KRT2, DHX9, MISP, HNRNPK, RANBP2, FCSK, KRT16, CAPZA1,
CDK5, NOP2, SYK, S100A8, LARS1, RPS14, CA2, SEPTIN2, UBXN1, SNRPD3, WRAP73, KRT15, RPL8, CSE1L, SELENBP1, ANAPC2, PRPF6, SKP1, AZI2, SNRNP200, YBEY, KRT19, EHD4, RPL18A, AP2A1,
PRKCA, SPR, PRKAA2, RPS10, FASN, HTT, KRT17, GCN1, LYZ, AP2B1, ARFGEF2, HSPA4, PLCB3, TUBB4B, PSMC3, RPL6, RPL7A, RPS11, PRKAG1, FLNB, STIP1, RPL10A, IQGAP2, RPS18, PRPF8,
TBK1, CUL1, GNL3, KRT8, ARF4, XPO4, PPP2R2A, CCNA2, ARG1, RAB5B, POLR1A, TP53BP1, CKS2, ACOX1, CFL1, GSN, RPS23, BCAP31, SPECC1, ANP32B, HSP90AB1, RPS25, SERPINB5, OPRM1, DDR1,
WNK1, SUB1, SIK3, HSPA5, CAMKK2, MELK, RPL22, GNAI2, CALCOCO2, RRBP1, HNRNPA1, PKN1, NEXN, PABPC4, AURKB, TNK1, BMP2K, ALYREF, XPO7, UPF1, UBC, AKT1, CDKN1B, PDCD10, DDB1,
COMMD5, PSMD13, PSMD2, RPN1, CAND1, RPS6KA1, CAMK2D, RPL10, MAPK1, DHX15, SRP72, HSP90AA1, DSG1, SH3GL2, RPS6KA6, KRT7, HSPA9, SETD3, PRPF19, XPO5, EWSR1, RDX, PKN2, DDX21, HNRNPH1,
HACD3, ANP32A, RPLP1, PSMD3, CORO1C, RAB15, YWHAG, NUAK1, PTK2B, KRT14, PSMA4, USO1, EIF3A, ZWILCH, KLC1, MAPK8, CCT2, DYNC1LI2, RUVBL1, CCT6A, RPS16, SGPL1, CD9, ELAVL1, CAMK1D,
TGM3, ITSN1, TUBA4A, PSMD11, UBQLN1, MARS1, ENO1, RARS1, ACTB, RAB11A, MAPK3, YWHAE, HSPB1, SPRR2A, SRPK1, RBBP7, PSMC4, IGF2BP3, CCT7, ATP6V1A, RPL19, EVPL, EIF3B, RPL15, EHD1,
EPB41L2, CASP10, NPM1, PRMT1, MDN1, PRKAB1, RPL4, IDS, ATP5F1A, PKM, ANAPC1, FER, ASAH1, DLST, HSPD1, H4C6, HNRNPL, SART3, HMGB1, UBE2O, TMOD3, RPL23, KRT13, PSMD1, RPS19,
LIMA1, AP3S1, KRT4, ANXA11, RPS29, KAZN, PSMB1, FAM120A, MARK3, SFPQ, KIF24, KRT6B, SNX2, WEE1, ILF3

Gene list: PPL
periplakin. The protein encoded by this gene is a component of desmosomes and of the epidermal cornified envelope in keratinocytes. The N-terminal domain of this protein interacts with the plasma membrane and its C-terminus interacts with intermediate filaments. Through its rod domain, this protein forms complexes with envoplakin. This protein may serve as a link between the cornified envelope and desmosomes as well as intermediate filaments. AKT1/PKB, a protein kinase mediating a variety of cell growth and survival signaling processes, is reported to interact with this protein, suggesting a possible role for this protein as a localization signal in AKT1-mediated signaling. [provided by RefSeq, Jul 2008] (NCBI Entrez Gene Database, 5493)
Link: http://www.ncbi.nlm.nih.gov/gene/5493
